GO term: peroxisome localization
Species: Arabidopsis thaliana
Database: Gene Ontology annotations
Description: Any process in which a peroxisome is transported to, and/or maintained in, a specific location. A peroxisome is a small membrane-bounded organelle that uses dioxygen (O2) to oxidize organic molecules.
Identifier: GO:0060151
Synonyms: peroxisome localisation
Parent terms: is a organelle localization
Aspect: biological process
Evidence codes: IGI genetic interaction; IMP mutant phenotype

Genes annotated directly (3):
- MYA1 (myosin 1): acts upstream of or within, IGI with XIK PMID:19060218
- XIK (myosin family protein with Dil): acts upstream of or within, IMP PMID:18178669
- MYA2 (myosin 2): acts upstream of or within, IMP PMID:18178669
